# laminin receptor activity

Organism: Xenopus tropicalis
Source: Gene Ontology annotations
Aspect: molecular function
Evidence codes: IEA electronic annotation

Combining with a laminin, a glycoprotein that constitutes the majority of proteins in the basement membrane, to initiate a change in cell activity.

Genes annotated directly (1):
- rpsa (ribosomal protein SA): enables, IEA

Identifier: GO:0005055
Parent terms: is a cell adhesion mediator activity
